Transcription factor: SP4 (Sp4 transcription factor) (part 3 of 5)
Species: Homo sapiens
Database: UniBind robust binding sites
Method: ChIP-seq peaks with a well-placed motif match, within 1000 bases of a transcription start site; from most of the collection's experiments

Genes with a site, most supported first, continued:
AC124066.1, MAPK7, SLC47A1, ALDH3A2, SLC47A2, ALDH3A1, AKAP10, SPECC1, SPECC1-DT, ENSG00000265916, USP22, DHRS7B, ENSG00000289453, MAP2K3, KCNJ12, AC068418.1, LINC02693, ENSG00000266673, LOC124903956, WSB1, MIR4522, LINC03146, ENSG00000263368, NOS2, NLK,
PYY2, TMEM97, SARM1, SLC46A1, AC015917.2, UNC119, PIGS, ALDOC, SPAG5, ENSG00000227543, BLTP2, SUPT6H, SDF2, PROCA1, RAB34, NEK8, TRAF4, AC010761.2, FAM222B, ERAL1, ENSG00000264066, MIR451B, MIR144, MIR4732, MIR451A,
FLOT2, AC024267.6, DHRS13, PHF12, SEZ6, ENSG00000263709, MYO18A, NUFIP2, TAOK1, AC068025.1, MIR4523, ANKRD13B, AC104564.4, CORO6, AC104564.2, SSH2, AC023389.1, EFCAB5, BLMH, CPD, AC005562.1, ENSG00000248121, ENSG00000290395, ENSG00000290928, ENSG00000264538,
CRLF3, ATAD5, ADAP2, RNF135, AC138207.4, ENSG00000264148, ENSG00000266865, LOC107984974, NF1, MIR4733HG, MIR4733, RAB11FIP4, ENSG00000278977, MIR193A, AC003101.2, COPRS, UTP6, SUZ12, LRRC37B, ENSG00000264164, ENSG00000265574, ENSG00000277511, RHOT1, LNCMB1, RHBDL3,
ZNF207, MIR632, PSMD11, CDK5R1, AC079336.1, AC079336.4, ENSG00000279781, MYO1D, MYO1D-DT, TMEM98, CCL2, CCT6B, ZNF830, LIG3, RFFL, RAD51D, NLE1, SLFN5, AC022916.1, ENSG00000289211, SLFN11, SLFN13, ENSG00000267321, PEX12, AP2B1,
RASL10B, MMP28, RDM1, ZNHIT3, PIGW, MYO19, GGNBP2, DHRS11, MRM1, ENSG00000275613, AATF, ACACA, TADA2A, DUSP14, ENSG00000289110, SYNRG, AC243585.2, AC243571.2, DDX52, NPEPPSP1, MRPL45, SOCS7, LOC101929494, ARHGAP23, AC006449.1,
SRCIN1, EPOP, MLLT6, AC006449.2, MIR4726, CISD3, PCGF2, PIP4K2B, RPL23, SNORA21, LASP1, RDM1P5, PLXDC1, ENSG00000280177, CACNB1, STAC2, ENSG00000265460, FBXL20, AC005288.1, CDK12, NEUROD2, STARD3, PNMT, ERBB2, PGAP3,
MIEN1, GRB7, ORMDL3, LRRC3C, AC090844.2, GSDMA, PSMD3, MED24, THRA, NR1D1, MSL1, CASC3, RAPGEFL1, MIR6867, WIPF2, CDC6, RARA, ENSG00000287644, TOP2A, ENSG00000279806, TNS4, SMARCE1, AC073508.3, KRT19, EIF1,
JUP, P3H4, FKBP10, KLHL11, ACLY, CNP, NKIRAS2, DNAJC7, C17orf113, ZNF385C, DHX58, RAB5C, ENSG00000267261, ENSG00000267658, KCNH4, GHDC, STAT3, CAVIN1, ATP6V0A1, NAGLU, ENSG00000266929, HSD17B1-AS1, COASY, MLX, PSMC3IP,
AC067852.5, TUBG1, RETREG3, TUBG2, PLEKHH3, EZH1, WNK4, CNTD1, COA3, RPL27, IFI35, RND2, BRCA1, NBR2, NBR1, ENSG00000267002, LOC124904138, LINC00910, RNU2-4P, ENSG00000288909, ARL4D, ETV4, MEOX1, SOST, DUSP3,
MPP3, MPP2, ENSG00000261514, LSM12, G6PC3, HDAC5, HROB, ASB16, TMUB2, ASB16-AS1, ATXN7L3, ATXN7L3-AS1, UBTF, AC003102.1, RUNDC3A, ENSG00000267750, SLC25A39, LOC124904009, GRN, FAM171A2, GPATCH8, FZD2, MEIOC, CCDC43, ENSG00000279879,
DBF4B, GJC1, KIF18B, ENSG00000267334, C1QL1, NMT1, DCAKD, PLCD3, ACBD4, HEXIM1, AC142472.1, HEXIM2, ENSG00000224505, FMNL1, ENSG00000267121, ENSG00000233483, ENSG00000267278, MAP3K14, ARHGAP27, PLEKHM1, ENSG00000264070, ENSG00000291175, LINC02210, LINC02210-CRHR1, CRHR1,
ENSG00000264589, MAPT-IT1, KANSL1, WNT3, WNT9B, GOSR2, ENSG00000261886, ENSG00000262633, RPRML, ENSG00000291209, ENSG00000262879, CDC27, ITGB3, ENSG00000259753, EFCAB13, ENSG00000263293, ENSG00000228782, ENSG00000291120, NPEPPS, KPNB1, KPNB1-DT, TBKBP1, OSBPL7, LRRC46, MRPL10,
SCRN2, SP6, SP2, ENSG00000264920, PNPO, ENSG00000234494, CDK5RAP3, NFE2L1, NFE2L1-DT, SNX11, HOXB4, HOXB-AS3, HOXB6, HOXB7, HOXB9, ENSG00000244649, LINC03057, HOXB13, TTLL6, CALCOCO2, ATP5MC1, UBE2Z, ENSG00000248278, SNF8, ENSG00000289021,
IGF2BP1, AC091133.3, PHOSPHO1, FLJ40194, ZNF652, ZNF652-AS1, AC091180.5, PHB1, NGFR, ENSG00000279036, NXPH3, SPOP, SLC35B1, AC015795.1, FAM117A, KAT7, DLX4, DLX3, AC009720.1, ITGA3, PICART1, PDK2, ENSG00000250282, SAMD14, AC002401.1,
H1-9P, ENSG00000249406, TMEM92, XYLT2, MRPL27, EME1, LRRC59, ACSF2, RSAD1, SPATA20, CACNA1G, LUC7L3, TOB1, TOB1-AS1, AC005920.1, AC005920.3, NME2, MBTD1, UTP18, TOM1L1, COX11, STXBP4, HLF, MMD, TMEM100,
PCTP, DGKE, C17orf67, TRIM25, AC015912.3, SCPEP1, MSI2, ENSG00000286732, MRPS23, CUEDC1, AC015813.4, ENSG00000280233, SRSF1, ENSG00000266086, ENSG00000285930, DYNLL2, DYNLL2-DT, SUPT4H1, RNF43, ENSG00000285897, MTMR4, ENSG00000289147, SEPTIN4, LOC124904154, RAD51C,
TEX14, IGBP1C, PPM1E, TRIM37, LOC124904039, PRR11, SKA2, SMG8, YPEL2, DHX40, CLTC, AC091271.1, VMP1, PTRH2, RNFT1, RNFT1-DT, HEATR6, ENSG00000267416, WFDC21P, LOC100996660, AC025048.7, USP32, APPBP2, ENSG00000259349, PPM1D,
BCAS3, TBX2, AC005746.2, ENSG00000267280, BRIP1, INTS2, MED13, ENSG00000289293, METTL2A, TLK2, MRC2, LOC107985020, MARCHF10, MARCHF10-DT, TANC2, AC005972.3, CYB561, ACE, KCNH6, DCAF7, ENSG00000288894, MAP3K3, STRADA, CCDC47, DDX42,
PSMC5, FTSJ3, SMARCD2, CD79B, ENSG00000285947, PRR29, ERN1, ENSG00000289957, SNORD104, SNHG25, SNORA50C, ENSG00000281311, TEX2, DDX5, CEP95, SMURF2, ARHGAP27P1-BPTFP1-KPNA2P3, MIR6080, ENSG00000291117, LRRC37A3, AMZ2P1, GNA13, RGS9, AXIN2, CEP112,
PRKCA, CACNG5, CACNG4, ENSG00000289877, HELZ, ENSG00000266473, AC007448.5, PSMD12, BPTF, KPNA2, ENSG00000237854, LOC124904048, ENSG00000291214, AMZ2, AC005332.4, ENSG00000290793, AC005332.1, SLC16A6, ARSG, WIPI1, PRKAR1A, FAM20A, ABCA5, KCNJ2, KCNJ2-AS1,
ENSG00000228639, LINC01152, SOX9, SOX9-AS1, SLC39A11, SSTR2, ENSG00000264860, COG1, VCF1, MTNAP1, CDC42EP4, RPL38, TTYH2, MGC16275, GPRC5C, RAB37, NHERF1, ENSG00000266036, MIR3615, NAT9, SLC38A12, GRIN2C, FDXR, HID1, CDR2L,
MRPL58, KCTD2, ATP5PD, SLC16A5, NT5C, ENSG00000279035, JPT1, SUMO2, MRPS7, GGA3, MIF4GD, MIF4GD-DT, SLC25A19, GRB2, ENSG00000265342, MIR3678, TMEM94, CASKIN2, TSEN54, LLGL2, SMIM5, RECQL5, SAP30BP, ITGB4, GALK1,
H3-3B, WBP2, TRIM47, TRIM65, AC087289.2, MRPL38, FBF1, ACOX1, TEN1, TEN1-CDK3, EVPL, SRP68, EXOC7, FOXJ1, RNF157-AS1, RNF157, UBALD2, PRPSAP1, SPHK1, AANAT, UBE2O, RHBDF2, PRCD, ST6GALNAC2, LOC105274304,
MXRA7, AC005837.4, JMJD6, METTL23, MFSD11, SRSF2, MIR636, SEC14L1, SEPTIN9, LOC400622, ENSG00000267506, TNRC6C, TMC6, SYNGR2, TK1, AFMID, BIRC5, ENSG00000279886, ENSG00000267737, SOCS3, SOCS3-DT, PGS1, ENSG00000267432, CYTH1, USP36,
TIMP2, CANT1, C1QTNF1, ENGASE, RBFOX3, MIR4739, LINC02078, CBX2, CBX8, AC116025.2, LOC124904072, CCDC40, TBC1D16, GAA, EIF4A3, ENSG00000279259, SLC26A11, SGSH, RNF213, AC120024.1, NPTX1, LOC400627, ENSG00000280351, BAIAP2, BAIAP2-DT,
MIR3065, MIR338, MIR1250, CEP131, TEPSIN, NDUFAF8, SLC38A10, ENSG00000185168, RENO1, AC110285.5, ACTG1, ENSG00000289182, FAAP100, NPLOC4, TSPAN10, CCDC137, OXLD1, GCGR, MCRIP1, ARHGDIA, ANAPC11, ALYREF, PCYT2, ASPSCR1, LRRC45,
CENPX, RAC3, DCXR, DCXR-DT, GPS1, RFNG, FASN, CSNK1D, ENSG00000287737, AC132872.1, LINC01970, SECTM1, HEXD, OGFOD3, ENSG00000279066, CYBC1, AC132938.6, NARF, NARF-AS2, WDR45B, ENSG00000279613, RAB40B, ENSG00000289945, FN3KRP, ENSG00000263063,
TBCD, QTGAL, METRNL, AC144831.1, USP14, THOC1, ENSG00000263884, CLUL1, TYMS, ENSG00000176912, YES1, AP000894.4, ENSG00000265179, AP000894.3, NDC80, METTL4, EMILIN2, ENSG00000289061, LPIN2, MYL12B, MYL12-AS1, TGIF1, ENSG00000177337, DLGAP1, AKAIN1,
ENSG00000285575, ZBTB14, EPB41L3, L3MBTL4, ARHGAP28, ENSG00000266441, LAMA1, MTCL1, NDUFV2, ENSG00000265257, ENSG00000288939, ANKRD12, NDUFV2-AS1, TWSG1, TWSG1-DT, AP001033.3, RALBP1, PPP4R1, ENSG00000263627, RAB31, VAPA, AC006238.1, APCDD1, NAPG, GNAL,
CHMP1B, IMPA2, TUBB6, AFG3L2, PRELID3A, PSMG2, SPIRE1, PTPN2, SEH1L, CEP192, ENSG00000266969, LDLRAD4, RNMT, MIMS1, ANKRD20A5P, CYP4F35P, ROCK1, GREB1L, GREB1L-DT, ESCO1, ABHD3, MIB1, GATA6, GATA6-AS1, RBBP8,
AC090912.1, MIR4741, CABLES1, RIOK3, RMC1, NPC1, ANKRD29, LAMA3, TTC39C, TTC39C-AS1, CABYR, OSBPL1A, IMPACT, SS18, TAF4B, KCTD1, AQP4-AS1, AQP4, CDH2, ENSG00000265888, DSG2, AC021549.1, B4GALT6, AC017100.1, TRAPPC8,
AC009831.1, RNF125, ENSG00000263917, RNF138, ENSG00000265008, GAREM1, LOC112268208, CCDC178, ASXL3, ENSG00000267642, MAPRE2, ZNF397, ZNF24, ZNF396, INO80C, ENSG00000267140, ENSG00000289891, RMP24, ENSG00000278986, RPRD1A, ELP2, SLC39A6, ENSG00000288917, MOCOS, COSMOC,
TPGS2, KIAA1328, SETBP1, SETBP1-DT, EPG5, ATP5F1A, HAUS1, ARK2N, PIAS2, KATNAL2, HDHD2, IER3IP1, ENSG00000267228, ENSG00000287673, SMAD2, ENSG00000286583, DYM, C18orf32, AC100778.3, MIR1539, LINC02837, LIPG, ACAA2, SCARNA17, ENSG00000252139,
ENSG00000267322, MYO5B, CFAP53, MBD1, CXXC1, SKA1, MAPK4, ME2, SMAD4, ENSG00000289868, MEX3C, MBD2, POLI, ENSG00000277324, C18orf54, STARD6, RAB27B, CCDC68, TCF4, LOC105372126, TXNL1, WDR7, ONECUT2, FECH, NARS1,
ATP8B1, NEDD4L, MALT1, MALT1-AS1, SEC11C, GRP, RAX, LMAN1, PMAIP1, RNF152, RELCH, PIGN, TNFRSF11A, ZCCHC2, AC064801.1, PHLPP1, BCL2, KDSR, KDSR-DT, VPS4B, HMSD, SERPINB8, LOC105372165, DSEL, DSEL-AS1,
TMX3, SOCS6, TIMM21, FBXO15, CYB5A, CNDP2, ZNF407, ZNF407-AS1, PTGR3, ZNF516-AS1, ZNF516, MBP, GALR1, ATP9B, ENSG00000286186, CTDP1, CTDP1-DT, AC068473.5, KCNG2, SLC66A2, HSBP1L1, TXNL4A, RBFA, AC090360.1, ADNP2,
PARD6G-AS1, PARD6G, PLPP2, MIER2, C2CD4C, SHC2, MADCAM1, TPGS1, CDC34, GZMM, BSG, FGF22, RNF126, AC004156.1, FSTL3, PALM, PTBP1, PLPPR3, PRTN3, ELANE, MED16, RNU6-9, R3HDM4, KISS1R, ARID3A,
TMEM259, ABCA7, POLR2E, GPX4, SBNO2, STK11, CBARP, ENSG00000267778, CIRBP, FAM174C, PWWP3A, ENSG00000248015, DAZAP1, RPS15, C19orf25, REEP6, PCSK4, PLK5, AC027307.1, ADAMTSL5, MBD3, UQCR11, ENSG00000267059, TCF3, AC005256.1,
ATP8B3, KLF16, AC012615.5, AC012615.1, ABHD17A, ADAT3, SCAMP4, CSNK1G2, BTBD2, MKNK2, IZUMO4, MOB3A, AP3D1, DOT1L, PLEKHJ1, SF3A2, MIR6789, PEAK3, SPPL2B, LSM7, TIMM13, LMNB2, GADD45B, GNG7, DIRAS1,
AC006538.4, SLC39A3, ENSG00000267001, THOP1, ZNF555, ZNF57, ZNF77, ENSG00000288906, TLE6, TLE2, TLE5, GNA11, LOC105372244, NFIC, SMIM24, DOHH, FZR1, ENSG00000267436, MFSD12, AC005786.2, TBXA2R, CACTIN-AS1, CACTIN, PIP5K1C, TJP3,
MRPL54, MATK, ZFR2, ATCAY, NMRK2, DAPK3, EEF2, PIAS4, ZBTB7A, MAP2K2, CREB3L3, SIRT6, ANKRD24, EBI3, YJU2, ENSG00000280247, SHD, FSD1, MPND, AC007292.3, CHAF1A, UBXN6, HDGFL2, AC011498.1, PLIN5,
TIPE1, MYDGF, DPP9-AS1, DPP9, TICAM1, PLIN3, UHRF1, KDM4B, LOC105372253, TINCR, SAFB2, SAFB, CATSPERD, LONP1, DUS3L, NRTN, NDUFA11, VMAC, ENSG00000267314, ENSG00000267740, RANBP3, RANBP3-DT, RFX2, ENSG00000284490, ENSG00000280394,
MLLT1, CLPP, AC011491.3, ALKBH7, GTF2F1, ENSG00000214347, MIR6790, KHSRP, SLC25A23, TUBB4A, TNFSF9, CD70, C3, TRIP10, SH2D3A, ZNF557, MBD3L3, INSR, ARHGEF18, ENSG00000267852, PEX11G, ENSG00000267952, ZNF358, MCOLN1, PNPLA6,
CAMSAP3, XAB2, PET100, ENSG00000268400, STXBP2, AC008763.1, TRAPPC5, EVI5L, LRRC8E, MAP2K7, AC010336.1, SNAPC2, CTXN1, ENSG00000269139, TIMM44, AC010336.8, ELAVL1, FBN3, CERS4, CD320, ENSG00000167774, RPS28, NDUFA7, KANK3, RAB11B,
RAB11B-AS1, MARCHF2, HNRNPM, ENSG00000279827, ZNF414, MYO1F, ENSG00000267986, ADAMTS10, ZNF558, MBD3L1, AC008734.2, ZNF699, ZNF559, ZNF559-ZNF177, ZNF561, ZNF561-AS1, ZNF562, ENSG00000196605, FBXL12, LOC124900430, RPL10P15, UBL5, PIN1, PIN1-DT, OLFM2,
COL5A3, C3P1, SHFL, ANGPTL6, PPAN, PPAN-P2RY11, DNMT1, MIR4322, S1PR2, MRPL4, AC011511.3, ICAM4, ICAM5, ENSG00000167807, FDX2, RAVER1, AC114271.1, ICAM3, TYK2, PDE4A, KEAP1, S1PR5, ATG4D, KRI1, CDKN2D,
SLC44A2, ILF3, ILF3-DT, DNM2, MIR638, MIR6793, TMED1, C19orf38, CARM1, SMARCA4, LDLR, SPC24, KANK2, ENSG00000267082, DOCK6, RAB3D, TMEM205, CCDC159, PLPPR2, SWSAP1, AC024575.1, EPOR, PRKCSH, ODAD3, ELAVL3,
ZNF653, ENSG00000267477, ECSIT, CNN1, ELOF1, ZNF627, ZNF833P, ENSG00000289985, ZNF823, ZNF441, ZNF491, AC008543.5, ZNF440, ZNF700, ENSG00000267179, ZNF433-AS1, ENSG00000286098, ZNF433, ENSG00000257355, ZNF878, ZNF20, ENSG00000213297, ZNF625, ZNF44, ZNF563,
ZNF442, ZNF799, ENSG00000268744, ZNF443, ENSG00000268870, ZNF709, ENSG00000269755, ENSG00000196826, ZNF564, ZNF791, ZNF490, ENSG00000269242, MAN2B1, WDR83, WDR83OS, ENSG00000269590, DHPS, ENSG00000285589, TNPO2, TRIR, GET3, BEST2, HOOK2, PRDX2, THSD8,
RNASEH2A, RTBDN-AS1, MAST1, RTBDN, DNASE2, AC020934.2, GCDH, SYCE2, MIR5695, CALR, RAD23A, NFIX, LYL1, NACC1, IER2, AC011446.3, YJU2B, MRI1, C19orf53, AC008686.1, ZSWIM4, ENSG00000267519, BRME1, CC2D1A, PODNL1,
DCAF15, RFX1, AC022098.4, IL27RA, AC022098.2, PALM3, MISP3, MIR1199, ENSG00000141858, PRKACA, ASF1B, ADGRL1-AS1, ADGRL1, AC011509.3, ENSG00000267147, ENSG00000266913, DDX39A, PKN1, PTGER1, GIPC1, DNAJB1, TECR, MIR639, NDUFB7, ADGRE3,
ZNF333, SLC1A6, SYDE1, HACL2, MIR6795, NOTCH3, EPHX3, AKAP8, AC005785.1, AKAP8L, WIZ, CYP4F22, ENSG00000269516, CYP4F12, TPM4, ENSG00000279198, RAB8A, FAM32A, AP1M1, AC020911.3, KLF2, EPS15L1, ENSG00000289330, C19orf44, CALR3,
CHERP, AC008764.6, SLC35E1, LOC105372295, MED26, ENSG00000141979, TMEM38A, SMIM7, ENSG00000268790, SIN3B, CPAMD8, MYO9B, HAUS8, USE1, OCEL1, BABAM1, ENSG00000269307, ANKLE1, MRPL34, ABHD8, DDA1, TMEM221, SLC27A1, PGLS, PGLS-DT,
NIBAN3, COLGALT1, UNC13A, MAP1S, FCHO1, B3GNT3, RPL18A, SLC5A5, ENSG00000279617, CCDC124, KCNN1, ARRDC2, MAST3, PIK3R2, ENSG00000268173, IFI30, MPV17L2, RAB3A, AC005759.1, PDE4C, JUND, MIR3188, LSM4, PGPEP1, GDF15,
MIR3189, ISYNA1, ELL, FKBP8, KXD1, UBA52, REX1BD, CRLF1, TMEM59L, KLHL26, CRTC1, COPE, DDX49, SUGP2, ARMC6, SLC25A42, ENSG00000288837, ENSG00000213999, ENSG00000064489, RFXANK, BORCS8, NR2C2AP, TM6SF2, ENSG00000267629, SUGP1,
MAU2, GATAD2A, CILP2, PBX4, LPAR2, GMIP, ATP13A1, ZNF101, ZNF14, ENSG00000266904, ZNF56P, ZNF506, ENSG00000267581, ZNF253, ZNF93, ZNF682, ZNF486, ZNF66, ZNF85, ENSG00000289297, ZNF430, ZNF714, ZNF431, ZNF708, ZNF493,
ZNF429, ZNF100, ZNF43, ZNF724, ENSG00000269107, ENSG00000283201, AC092329.4, ZNF91, RPSA2, ZNF254, AC092279.1, LINC00662, LINC02987, ENSG00000283403, LOC100420587, UQCRFS1, UQCRFS1-DT, VSTM2B, AC011474.2, POP4, PLEKHF1, C19orf12, ENSG00000289030, CCNE1, URI1,
ZNF536, AC005597.1, TSHZ3, ENSG00000267662, ZNF507, DPY19L3, DPY19L3-DT, PDCD5, ANKRD27, RGS9BP, NUDT19, ENSG00000267475, TDRD12, AC008736.2, CEP89, FAAP24, RHPN2, GPATCH1, AC008738.1, ENSG00000289378, CEBPG, PEPD, CHST8, AC016587.1, GARRE1,
AC010504.1, GPI, PDCD2L, UBA2, LOC124904695, WTIP, ZNF302, SCGB2B2, ENSG00000279329, ZNF181, AC020910.5, ZNF599, ZNF792, GRAMD1A, ENSG00000269303, SCN1B, HPN, LOC124904701, LGI4, FXYD7, FXYD5, LSR, ENSG00000288942, DMKN, TMEM147,
TMEM147-AS1, AD000090.1, PMIS2, HAUS5, HAUS5-DT, RBM42, ENSG00000226510, IGFLR1, LIN37, PROSER3, ARHGAP33, APLP1, NFKBID, ENSG00000280194, LRFN3, SDHAF1, ALKBH6, ENSG00000248101, LOC101927572, WDR62, TBCB, POLR2I, CAPNS1, ZNF146, ZNF565,
LINC00665, ZFP14, ZFP82, ZNF566, ZNF566-AS1, AC092295.1, ZNF260, ZNF382, ZNF567, ENSG00000225975, ZNF790-AS1, ZNF790, ZNF345, ENSG00000291239, ZNF420, AC010632.1, ZNF585A, ZNF585B, LINC01535, ZNF875, ZNF570, ZNF569, ZNF793, ZNF793-AS1, ZNF540,
ZNF571, ZFP30, ZNF573, ENSG00000267422, SIPA1L3, WDR87, AC011479.3, DPF1, SPINT2, C19orf33, YIF1B, KCNK6, AC005625.1, PSMD8, GGN, SPRED3, TSLIG3C, AC067969.2, MAP4K1-AS1, ACTN4, CAPN12, ECH1, HNRNPL, RINL, SIRT2,
NFKBIB, SARS2, MRPS12, FBXO17, AC011455.6, FBXO27, PAK4, SYCN, ENSG00000268510, LRFN1, GMFG, ENSG00000290031, SAMD4B, AC011445.2, PAF1, MED29, ENSG00000288919, PLEKHG2, RPS16, TIMM50, DLL3, DYRK1B, FBL, PSMC4, MAP3K10,
AKT2, PLD3, C19orf47, PRX, SERTAD1, AC010271.2, SERTAD3, BLVRB, SPTBN4, SHKBP1, NUMBL, ITPKC, COQ8B, SNRPA, ACTMAP, RAB4B, ENSG00000171570, EGLN2, CYP2S1, AXL, HNRNPUL1, TGFB1, TMEM91, B9D2, ENSG00000255730,
EXOSC5, BCKDHA, B3GNT8, DMAC2, AC243960.3, ENSG00000289298, CEACAM21, AC243960.1, DMRTC2, LYPD4, RPS19, ARHGEF1, ERFL, RABAC1, ATP1A3, ENSG00000285505, GRIK5, ZNF574, ENSG00000289115, POU2F2, ENSG00000254887, MIR4323, DEDD2, ZNF526, GSK3A,
ENSG00000279539, ERF, ENSG00000268643, CIC, PAFAH1B3, PRR19, TMEM145, MEGF8, ENSG00000213904, ENSG00000231561, CEACAMP10, CD177, PHLDB3, ETHE1, ZNF575, XRCC1, PINLYP, ZNF576, IRGQ, SRRM5, SMG9, KCNN4, ZNF283, ZNF45, ZNF223,
ZNF226, AC138470.2, ZNF233, ZNF112, ENSG00000267173, ZNF285, ENSG00000267188, ZNF229, ZNF180, MIR8085, CBLC, BCAM, NECTIN2, TOMM40, ENSG00000267282, APOE, APOC1, APOC1P1, CLPTM1, RELB, CLASRP, ZNF296, ENSG00000267348, PPP1R37, NKPD1,
TRAPPC6A, BLOC1S3, MARK4, KLC3, ERCC2, PPP1R13L, POLR1G, ERCC1, FOSB, RTN2, PPM1N, OPA3, GPR4, EML2, MIR330, EML2-AS1, QPCTL, SNRPD2, ENSG00000279407, ENSG00000267395, DMWD, SYMPK, FOXA3, IRF2BP1, MYPOP,
NANOS2, NOVA2, CCDC61, IGFL4, HIF3A, PPP5C, ENSG00000291298, ENSG00000269151, CCDC8, CALM3, PPP5D1P, PTGIR, ENSG00000279161, DACT3, DACT3-AS1, PRKD2, AC008635.1, STRN4, FKRP, SLC1A5, AC008622.2, AP2S1, ARHGAP35, NPAS1, TMEM160,
SAE1, LOC124904731, CCDC9, AC008532.1, INAFM1, DHX34, ENSG00000288827, MEIS3, SLC8A2, NAPA, BICRA, BICRA-AS2, SELENOW, BSPH1, CABP5, LIG1, ZSWIM9, ODAD1, EMP3, SYNGR4, TMEM143, KDELR1, CYTH2, LOC105372430, LMTK3,
SACK1E, SPHK2, AC022154.1, DBP, SEC1P, CA11, FUT2, MAMSTR, IZUMO1, FUT1, FGF21, BCAT2, HSD17B14, PLEKHA4, PPP1R15A, NUCB1, DHDH, BAX, FTL, GYS1, RUVBL2, LHB, SAXO3, NTF4, AC008687.3,
ENSG00000283663, KCNA7, SNRNP70, LIN7B, PPFIA3, C19orf73, TRPM4, AC011450.1, DKKL1, PTH2, GFY, SLC17A7, PIH1D1, ALDH16A1, FLT3LG, ENSG00000273189, RPL13A, RPS11, MIR150, FCGRT, RCN3, PRRG2, NOSIP, RRAS, SCAF1,
BCL2L12, IRF3, PRMT1, CPT1C, AC011495.3, AP2A1, LOC105372435, FUZ, MED25, PTOV1, PTOV1-AS1, PNKP, TBC1D17, AKT1S1, IL4I1, ATF5, NUP62, VRK3, ZNF473, ZNF473CR, ZNF473-AS1, ENSG00000287001, MYH14, NR1H2, POLD1,
ENSG00000142539, GARIN5A, EMC10, ENSG00000289950, JOSD2, LRRC4B, SYT3, SHANK1, C19orf48P, KLK4, ENSG00000269495, KLK8, KLK10, KLK11, KLK13, KLK14, CTU1, ENSG00000269403, ENSG00000268889, ENSG00000269388, LINC01530, SPACA6, ZNF613, ZNF432, AC011468.5,
ZNF841, ZNF616, PPP2R1A, ZNF836, ENSG00000267827, AC010320.1, ZNF766, ZNF610, ZNF880, ZNF808, ZNF701, LOC137778871, ZNF83, LOC122539214, ZNF611, ZNF600, ZNF28, ZNF468, ZNF320, ZNF888, ENSG00000269646, ZNF321P, ZNF816, ZNF816-ZNF321P, ZNF160,
ZNF677, ZNF845, ZNF525, ZNF765, ZNF761, TPM3P9, ZNF813, MYADM, ENSG00000228323, PRKCG, CACNG8, CACNG6, PRPF31, TFPT, CNOT3, LENG1, TMC4, MBOAT7, TSEN34, RPS9, AC245052.1, ENSG00000224579, LILRB2, ENSG00000275210, LENG8,
LENG8-AS1, LENG9, CDC42EP5, ENSG00000267265, RDH13, EPS8L1, PPP1R12C, TNNT1, TNNI3, DNAAF3-AS1, ENSG00000267110, DNAAF3, LOC124904795, SYT5, AC010327.5, AC010327.7, PPP6R1, HSPBP1, BRSK1, KMT5C, AC020922.4, COX6B2, ENSG00000267706, UBE2S, SHISA7,
ISOC2, ZNF628, ENSG00000269859, NAT14, SSC5D, SBK2, ZNF579, FIZ1, ZNF865, ZNF784, ZNF581, ZNF580, EPN1, AC008735.2, ZNF787, ZNF444, ZSCAN5A, ZSCAN5A-AS1, AC006116.9, ZNF542P, ZNF667-AS1, ZNF667, ZFP28, ZFP28-DT, ZNF470,
ZNF470-DT, ZNF71, ZIM2-AS1, ZNF264, ZNF805, ZNF460, ZNF460-AS1, ZNF543, ZNF304, AC005261.2, ZNF547, TRAPPC2B, ENSG00000268133, ZNF548, ENSG00000269533, ZNF17, ZNF749, ZNF419, ENSG00000268107, ZNF550, ZNF530, ZNF134, ZNF211, TPRG1LP1, ZNF552,
ZNF417, ENSG00000269476, ZNF256, ZNF606, ZNF606-AS1, ZSCAN18, ZNF274, ZNF544, ENSG00000283515, ZNF8-ERVK3-1, ZNF8-DT, ZNF8, A1BG-AS1, ZNF497, ENSG00000252211, ENSG00000268230, ENSG00000269054, RNF225, ZNF584, ENSG00000232098, ZNF324B, ZNF324, ZNF446, AC012313.7, SLC27A5,
ZBTB45, TRIM28, RN7SL525P, CHMP2A, UBE2M, ENSG00000267858, MZF1, RPL23AP79, SH3YL1, ACP1, ALKAL2, TMEM18, TMEM18-DT, ENSG00000223751, LINC01115, SNTG2, SNTG2-AS1, PXDN, EIPR1, TRAPPC12, ADI1, LOC124907725, RNASEH1, RNASEH1-DT, ENSG00000286905,
RPS7, LOC124907726, COLEC11, ENSG00000236008, ID2, ID2-AS1, KIDINS220, MBOAT2, ENSG00000290023, AC093904.1, ASAP2, IAH1, ADAM17, ENSG00000271855, YWHAQ, TAF1B, GRHL1, LOC105373422, KLF11, CYS1, HPCAL1, LOC101929691, ODC1, ENSG00000257135, ATP6V1C2,
PDIA6, SLC66A3, ROCK2, E2F6, GREB1, LPIN1, LRATD1, DDX1, MYCN, MYCNOS, RAD51AP2, SMC6, GEN1, KCNS3, RDH14, LINC01376, MIR4757, TTC32, ENSG00000271991, LAPTM4A, ENSG00000223734, SDC1, PUM2, HS1BP3, GDF7,
KLHL29, ATAD2B, UBXN2A, FKBP1B, SF3B6, FAM228B, PFN4, ENSG00000276087, ITSN2, NCOA1, CENPO, PTRHD1, ADCY3, DNAJC27, DNAJC27-AS1, EFR3B, DNMT3A, ENSG00000289567, DTNB, ASXL2, KIF3C, RAB10, GAREM2, SELENOI, ADGRF3,
KCNK3, CENPA, DPYSL5, MAPRE3, OST4, KHK, ABHD1, PREB, TCF23, SLC5A6, ATRAID, CAD, SLC30A3, MPV17, EIF2B4, SNX17, ZNF513, PPM1G, NRBP1, IFT172, FNDC4, ZNF512, ENSG00000259080, CCDC121, GPN1,
SUPT7L, SLC4A1AP, MRPL33, FOSL2, PPP1CB, LOC100505774, TRMT61B, WDR43, ALK, YPEL5, LBH, ENSG00000280154, GALNT14, MEMO1, SPAST, SLC30A6, SLC30A6-DT, BIRC6, TTC27, LTBP1, ENSG00000119812, CRIM1, FEZ2, STRN, EIF2AK2,
PRKD3, PRKD3-DT, CDC42EP3, RMDN2, CYP1B1, CYP1B1-AS1, ATL2, HNRNPLL, GALM, SRSF7, GEMIN6, DHX57, MORN2, SOS1, MAP4K3, MAP4K3-DT, PKDCC, EML4, COX7A2L, MTA3, KCNG3, AC010883.3, ZFP36L2, LINC01126, THADA,
PLEKHH2, C1GALT1C1L, LRPPRC, ENSG00000288707, PPM1B, ENSG00000273106, ENSG00000285542, PREPL, CAMKMT, LINC01833, ENSG00000274547, ENSG00000276670, SIX2, SRBD1, EPAS1, RHOQ, ATP6V1E2, CRIPT, PIGF, SOCS5, ENSG00000222005, TTC7A, MCFD2, CALM2, ENSG00000273269,
EPCAM, ENSG00000234690, MSH2, KCNK12, MSH6, FBXO11, LOC100506235, FOXN2, LOC105374593, PPP1R21, ENSG00000272663, STON1-GTF2A1L, STON1, ERLEC1, ENSG00000115239, PSME4, ACYP2, ENSG00000289065, CIMIP6, SPTBN1, EML6, RTN4, MTIF2, CCDC88A, CFAP36,
PPP4R3B-DT, PPP4R3B, PNPT1, EFEMP1, CCDC85A, LOC100129434, VRK2, AC068193.1, ENSG00000233723, BCL11A, PAPOLG, PUS10, PEX13, SANBR, AHSA2P, USP34, USP34-DT, XPO1, LOC107985767, ENSG00000289855, FAM161A, ENSG00000289247, CCT4, TMEM17, EHBP1,
UGP2, ENSG00000289943, PELI1, LGALSL, ENSG00000223935, AFTPH, ENSG00000260101, ENSG00000226756, SERTAD2, ENSG00000288986, SLC1A4, CEP68, LINC02245, RAB1A, ACTR2, ENSG00000273763, SPRED2, LOC105369167, LINC03050, MEIS1, C1D, PNO1, DNAAF10, PPP3R1, AC017083.1,
CNRIP1, APLF, FBXO48, PROKR1, GFPT1, NFU1, AAK1, ANXA4, GMCL1, MXD1, PCBP1, PCBP1-AS1, PCYOX1, TIMCC, AC022201.2, TGFA, ADD2, VAX2, ENSG00000277764, ATP6V1B1-AS1, TEX261, LOC105374796, ENSG00000258881, NAGK, AC007881.3,
PAIP2B, ZNF638, DYSF, ENSG00000289615, EXOC6B, SPR, EMX1, RAB11FIP5, AC010913.1, SMYD5, PRADC1, CCT7, FBXO41, ALMS1, ENSG00000285068, TPRKB, STAMBP, DGUOK, TET3, AC073046.1, ENSG00000257800, BOLA3, BOLA3-DT, MOB1A, MTHFD2,
AC073263.2, DCTN1, ENSG00000234521, WDR54, ENSG00000159239, C2orf81, RTKN, INO80B, INO80B-WBP1, WBP1, MOGS, AC005041.5, TTC31, CCDC142, PCGF1, AUP1, HTRA2, LOXL3, DOK1, SEMA4F, LOC102724497, HK2, HK2-DT, POLE4, EVA1A,
CTNNA2, ENSG00000229385, ENSG00000186854, TMSB10, AC022210.2, KCMF1, ENSG00000290085, TCF7L1, TGOLN2, ENSG00000290110, RETSAT, ELMOD3, CAPG, SH2D6, AC062037.3, MAT2A, PARTICL, GGCX, VAMP8, RNF181, ENSG00000288858, TMEM150A, USP39, C2orf68, ST3GAL5,
ENSG00000232504, POLR1A, PTCD3, IMMT, AC009309.1, KDM3A, CHMP3, RNF103, RMND5A, ENSG00000266931, ANAPC1P2, AC092651.3, RNU2-63P, LOC105374852, KRCC1, FOXI3, EIF2AK3, EIF2AK3-DT, RPIA, ANKRD20A8P, MRPS5, ZNF514, ZNF892, ENSG00000289370, KCNIP3,
FAHD2A, ENSG00000291176, ADRA2B, STARD7, ENSG00000204685, TMEM127, CIAO1, SNRNP200, AC021188.1, NCAPH, LOC105373496, ARID5A, LMAN2L, CNNM4, CNNM3, ENSG00000289135, ANKRD39, COX5B, ACTR1B, LOC124900516, TMEM131, VWA3B, INPP4A, MGAT4A, TSGA10,
AC079447.1, C2orf15, LIPT1, ENSG00000273155, MITD1, MRPL30, TXNDC9, EIF5B, REV1, LONRF2, PDCL3, NPAS2, RPL31, AC016738.1, TBC1D8, TBC1D8-AS1, CNOT11, RNF149, MIR5696, MAP4K4, IL1R1, SLC9A2, ENSG00000233639, POU3F3, AC018730.1,
MRPS9, MRPS9-AS2, ROSSALIND, NCK2, UXS1, SULT1C2P2, GCC2, LIMS1, GCC2-AS1, CCDC138, SEPTIN10, SOWAHC, NPHP1, BUB1, LOC105373554, ACOXL, BCL2L11, AC017002.6, MERTK, TMEM87B, AC093675.1, ZC3H8, ZC3H6, POLR1B, CHCHD5,
CKAP2L, ENSG00000234997, ENSG00000225398, MIR1302-3, ENSG00000287165, WASH2P, SLC35F5, ACTR3, ACTR3-AS1, AC110769.2, DDX18, CCDC93, ENSG00000279227, INSIG2, ENSG00000226856, STEAP3, DBI, C2orf76, TMEM37, CFAP221, TMEM177, RPL17P15, PTPN4, EPB41L5, TMEM185B,
RALB, TFCP2L1, RNU4ATAC, ENSG00000265451, CLASP1, NIFK-AS1, NIFK, TSN, AC023347.1, ENSG00000290113, AC012508.1, AC012508.2, LOC105373604, BIN1, MAP3K2, MAP3K2-DT, AC068282.2, MIR4783, IWS1, LIMS2, SFT2D3, POLR2D, AMMECR1L, SAP130, UGGT1,
ENSG00000289982, HS6ST1, LINC02572, ENSG00000286957, VMA22, IMP4, PTPN18, ARHGEF4, ARHGEF4-AS1, PLEKHB2, SMPD4BP, MZT2A, LINC03124, GPR39, LYPD1, NCKAP5-AS2, MGAT5, TMEM163, CCNT2, ENSG00000224043, RAB3GAP1, R3HDM1, ZRANB3, MCM6, DARS1,
DARS1-AS1, CXCR4, ENSG00000289974, SPOPL, ENSG00000228043, NXPH2, QTMAN, ENSG00000232606, ENSG00000287115, ORC4, MBD5, EPC2, KIF5C, LYPD6B, LYPD6, MMADHC, MMADHC-DT, RND3, RIF1, ARL5A, CACNB4, AC079790.1, STAM2, AC079790.2, FMNL2,
ARL6IP6, PRPF40A, RPRM, GALNT13, NR4A2, GPD2, ACVR1C, ACVR1, PKP4, CCDC148, TANC1, WDSUB1, BAZ2B, BAZ2B-AS1, MARCHF7, AC009961.1, CD302, AC009961.4, LINC01806, GCA, GRB14, COBLL1, AC019197.1, CSRNP3, GALNT3,
TTC21B, SCN9A, STK39, CERS6, SPC25, LRP2, PPIG, PHOSPHO2, CFAP210, ENSG00000213160, UBR3, ERICH2, ENSG00000234350, GAD1, AC007405.2, GORASP2, TLK1, DCAF17, METTL8, CYBRD1, SLC25A12, HAT1, DLX1, DLX2, DLX2-DT,
ITGA6, PDK1, ENSG00000225205, RAPGEF4, RAPGEF4-AS1, MAP3K20, SP3, ENSG00000289296, OLA1, LINC01305, CIRSR, SCRN3, GPR155, ENSG00000226853, WIPF1, ATF2, MIR933, AC096649.1, ATP5MC3, LNPK, HOXD13, HOXD11, HOXD8, ENSG00000237380, HOXD3,
HOXD1, HAGLR, MIR7704, MTX2, LINC01116, LINC01117, HNRNPA3, AC079305.3, MIR4444-1, NFE2L2, AC079305.1, AC019080.5, PDE11A, OSBPL6, PRKRA, PJVK, FKBP7, PLEKHA3, ZNF385B, MIR1258, UBE2E3, ENSG00000236153, CERKL, NEUROD1, ENSG00000234595,
ITPRID2, ENSG00000260742, DNAJC10, NCKAP1, NUP35, ITGAV, FAM171B, ZSWIM2, GULP1, WDR75, ENSG00000288866, PMS1, ORMDL1, AKAP19, HIBCH, INPP1, MFSD6, NEMP2, NEMP2-DT, NAB1, AC006460.2, GLS, STAT1, STAT4, MYO1B,
MYO1B-AS1, NABP1, ENSG00000288900, TMEFF2, SLC39A10, STK17B, HECW2, GTF3C3, PGAP1, ANKRD44, ENSG00000225979, COQ10B, HSPE1, HSPD1, HSPE1-MOB4, MOB4, PLCL1, C2orf69, LOC101927687, SPATS2L, KCTD18, SGO2, BZW1, BZW1-AS1, CLK1,
NIF3L1, PPIL3, ORC2, ENSG00000183308, NDUFB3, HYCC2, CFLAR, CASP8, STRADB, TRAK2, ALS2, FZD7, AC069148.1, SUMO1, NOP58, BMPR2, AC064836.3, ENSG00000289490, FAM117B, NBEAL1, CYP20A1, ENSG00000289294, ABI2, AC080075.1, RAPH1,
PARD3B, ENSG00000227946, NDUFS1, EEF1B2, ZDBF2, ADAM23, KLF7, MIR7845, CREB1, ENSG00000223725, METTL21A, CCNYL1, FZD5, IDH1, IDH1-AS1, PIKFYVE, MAP2, UNC80, RPE, KANSL1L, AC006994.2, CPS1, LANCL1, ERBB4, IKZF2,
SPAG16, ENSG00000196096, BARD1, SNHG31, ATIC, FN1, ENSG00000230695, PECR, TMEM169, XRCC5, MARCHF4, SMARCAL1, ENSG00000235042, IGFBP2, TNS1, ENSG00000291236, ARPC2, AAMP, PNKD, TMBIM1, CTDSP1, AC021016.3, USP37, CNOT9, BCS1L,
ZNF142, TTLL4, WNT6, WNT10A, LOC124906119, CDK5R2, IHH, NHEJ1, CNPPD1, ENSG00000290093, ZFAND2B, ABCB6, ANKZF1, ATG9A, TUBA4A, TUBA4B, DNAJB2, MIR153-1, PTPRN, ENSG00000232789, DNPEP, DNPEP-AS1, SPEG, GMPPA, AC053503.5,
CHPF, TMEM198, INHA, OBSL1, STK11IP, SLC4A3, LOC105373888, ENSG00000231802, EPHA4, AC079834.2, PAX3, CCDC140, RNF228, CT75, SGPP2, FARSB, ACSL3, AP1S3, MRPL44, SERPINE2, CUL3, DOCK10, IRS1, AC010735.2, RHBDD1,
ENSG00000290086, COL4A4, COL4A3, AGFG1, MIR5703, SLC19A3, TRIP12, FBXO36, SP110, ENSG00000279964, CAB39, ITM2C, ENSG00000235013, C2orf72, AC009407.1, ARMC9, NUCLEOLIN, LINC00471, PTMA, MIR1244-1, COPS7B, PDE6D, AC068134.2, ECEL1, EIF4E2,
TIGD1, MIR5001, EFHD1, GIGYF2, NGEF, ATG16L1, USP40, HJURP, ARL4C, AGAP1, GBX2, GBX2-AS1, LRRFIP1, UBE2F, UBE2F-SCLY, SCLY, ERFE, HES6, PER2, ENSG00000283635, IFT54, TWIST2, HDAC4, HDAC4-AS1, NDUFA10,
COPS9, GPC1, MIR149, GPC1-AS1, ANKMY1, DUSP28, CAPN10, CAPN10-DT, GPR35, KIF1A, CROCC2, SNED1, AC093585.1, ENSG00000225521, MTERF4, ENSG00000289253, PPP1R7, PASK, ANO7, HDLBP, SEPTIN2, FARP2, BOK, LOC105373974, ATG4B
